Organism: Homo sapiens
Source: Harmonizome dataset Pathway Commons Protein-Protein Interactions
Set type: interacting protein
Association: protein-protein associations from low-throughput or high-throughput protein-protein interaction data
Measurement: association by data aggregation

Genes (154):
ADRA1B AGA AHSG ALB AMPD3 ANK3 AP1M1 AP4E1 APOA1 APOA2 APOA4 APOC1 APOC2 APOC3 APOE ATM BBC3 CABLES1 CACNA1I CALM1 CAMK2D CAMTA1 CAV3 CBL CDC45
CDCP1 CEP44 CFB CFD CFH CHKB CLCA2 CNOT1 CRB1 CROT CST3 DCC DCD DDB1 DERL1 DGKG DICER1 DLG1 DLG2 DLG3 DLG4 DMD EXOC6 F2 F7
FGA FGF12 FGF13 FN1 FYN GABBR1 GARIN5B GCN1 GFAP GJC2 GRAP2 GSN HBA2 HP HPX IGDCC4 IGHG1 IGKC ITGA2 ITGB5 ITIH1 JARID2 KCNMA1 KIAA0232 KLK3
KRT1 KRT10 KRT13 KRT14 KRT16 KRT5 KRT6A KRT6B KRT9 LAT LDB3 MIA2 MYL4 MYLK3 NCOA3 NEDD4 NEDD4L NLRC4 NPHS1 OBSL1 OR2T6 OR3A2 OR8D2 PALB2 PATJ
PCDH1 PCED1B PDE4B PDZRN4 PEG3 PF4V1 PHC3 PLA2G4F PLAG1 PPBP PRMT1 PRMT3 PRMT5 PRSS1 PRSS3 PTPN3 QTRT2 RANBP2 RANBP3 RESF1 RGS2 RGS3 RLF RYR2 SACS
SCAF1 SERPING1 SETX SGO2 SH3BP5 SLA2 SLC1A5 SLC25A13 SLC9A8 SNTA1 SNTB1 SNTB2 SNTG2 SORBS3 SPAST SPATA31A7 ST13 THRAP3 TIAM1 TLN2 TRAPPC11 TSC22D1 TTN TTPAL TTR
UBC WWP2 ZNF232 ZNF292

Set: SCN5A
sodium channel, voltage gated, type V alpha subunit. The protein encoded by this gene is an integral membrane protein and tetrodotoxin-resistant voltage-gated sodium channel subunit. This protein is found primarily in cardiac muscle and is responsible for the initial upstroke of the action potential in an electrocardiogram. Defects in this gene are a cause of long QT syndrome type 3 (LQT3), an autosomal dominant cardiac disease. Alternative splicing results in several transcript variants encoding different isoforms. [provided by RefSeq, Jul 2008] (NCBI Entrez Gene Database, 6331)
Link: http://www.ncbi.nlm.nih.gov/gene/6331
